# eukaryotic 43s preinitiation complex

Organism: Homo sapiens
Source: Harmonizome dataset GO Cellular Component Annotations 2015
Set type: cellular component

A protein complex composed of the 40S ribosomal subunit plus eIF1A, eIF3, and eIF2-GTP-bound methionyl-initiator methionine tRNA. (Gene Ontology, GO_0016282)

Genes (15):
- EIF3H (eukaryotic translation initiation factor 3 subunit H)
- EIF3CL (eukaryotic translation initiation factor 3 subunit C like)
- EIF3C (eukaryotic translation initiation factor 3 subunit C)
- EIF3M (eukaryotic translation initiation factor 3 subunit M)
- EIF3G (eukaryotic translation initiation factor 3 subunit G)
- EIF3F (eukaryotic translation initiation factor 3 subunit F)
- EIF3D (eukaryotic translation initiation factor 3 subunit D)
- EIF3E (eukaryotic translation initiation factor 3 subunit E)
- EIF3I (eukaryotic translation initiation factor 3 subunit I)
- EIF3K (eukaryotic translation initiation factor 3 subunit K)
- EIF3B (eukaryotic translation initiation factor 3 subunit B)
- DHX29 (DExH-box helicase 29)
- EIF3A (eukaryotic translation initiation factor 3 subunit A)
- EIF3L (eukaryotic translation initiation factor 3 subunit L)
- EIF3J (eukaryotic translation initiation factor 3 subunit J)

Link: http://amigo.geneontology.org/amigo/term/GO:0016282
